GO term: negative regulation of translational initiation in response to stress
Species: Bos taurus
Database: Gene Ontology annotations
Description: Any process that stops, prevents or reduces the rate of translation initiation as a result of a stimulus indicating the organism is under stress.
Identifier: GO:0032057
Synonyms: down regulation of translation initiation in response to stress; down-regulation of translation initiation in response to stress; downregulation of translation initiation in response to stress
Parent terms: is a negative regulation of translational initiation; part of response to stress
Aspect: biological process
Evidence codes: IBA biological aspect of ancestor; IEA electronic annotation; ISS sequence or structural similarity

Genes annotated directly (2):
- EIF2S1 (eukaryotic translation initiation factor 2 subunit alpha): involved in, ISS; IEA
- EIF2AK4 (eukaryotic translation initiation factor 2 alpha kinase 4): involved in, IBA
